# negative regulation of microtubule polymerization

Organism: Sus scrofa
Source: Gene Ontology annotations
Aspect: biological process
Evidence codes: IBA biological aspect of ancestor; IEA electronic annotation

Any process that stops, prevents, or reduces the frequency, rate or extent of microtubule polymerization.

Genes annotated directly (1):
- INPP5J (inositol polyphosphate-5-phosphatase J): involved in, IBA

Genes annotated directly: involved in, IEA (6):
CLIP3, EML2, SNCA, STMN2, TBCD, TUBB4A

Identifier: GO:0031115
Synonyms: down regulation of microtubule polymerization; down-regulation of microtubule polymerization; downregulation of microtubule polymerization
Parent terms: is a negative regulation of microtubule polymerization or depolymerization; is a regulation of microtubule polymerization; is a negative regulation of protein polymerization; is a negative regulation of supramolecular fiber organization
Regulates: negatively regulates microtubule polymerization
